# pigmentation

Organism: Rattus norvegicus
Source: Gene Ontology annotations
Aspect: biological process
Evidence codes: IBA biological aspect of ancestor; IEA electronic annotation; IMP mutant phenotype; ISO sequence orthology; ISS sequence or structural similarity

The accumulation of pigment in an organism, tissue or cell, either by increased deposition or by increased number of cells.

Genes annotated directly (14):
- Hps3 (HPS3, biogenesis of lysosomal organelles complex 2 subunit 1): acts upstream of or within, ISO | involved in, IBA
- Tyr (tyrosinase): acts upstream of or within, ISO | involved in, IMP PMID:15760344; IBA
- Bcl2 (BCL2, apoptosis regulator): involved in, ISO
- Lyst (lysosomal trafficking regulator): acts upstream of or within, ISO | involved in, IMP PMID:12638234; IBA; IEA; ISO
- Atrn (attractin): acts upstream of or within, ISO | involved in, IMP PMID:11209055; IEA
- Cited1 (Cbp/p300 interacting transactivator with ED-rich tail 1): involved in, ISS; ISO
- Nf1 (neurofibromin 1): acts upstream of or within, ISO | involved in, ISS
- Ednrb (endothelin receptor type B): acts upstream of or within, ISO | involved in, IMP PMID:8570650
- AABR07028902.1: acts upstream of or within, ISO | involved in, IMP PMID:12638234; IBA; IEA; ISO
- Myo5a (myosin VA): acts upstream of or within, IMP PMID:10920234; ISO | involved in, IEA
- Kit (KIT proto-oncogene receptor tyrosine kinase): acts upstream of or within, ISO | involved in, ISO
- Bloc1s3 (biogenesis of lysosomal organelles complex-1, subunit 3): acts upstream of or within, ISO | involved in, ISO
- Snai2 (snail family transcriptional repressor 2): involved in, ISO
- Cd63 (Cd63 molecule): involved in, IEA; ISO

Genes annotated directly: acts upstream of or within, ISO (29):
Mlph, Mitf, Vps33a, Hps1, Drd2, Sparc, Vangl1, En1, Rab27a, Tyrp1, Mreg, Hps5, Eda, Fig4, Edar, Szt2, Recql4, Mysm1, Oca2, Asip, Arcn1, Krt76, Dock7, Myc, Rack1,
Ap3b1, Dct, Atp7a, Hps6

Further genes annotated to more specific terms (54):
Abcb6 Abcc1 Adamts20 Adamts9 Ankrd27 Ap1g1 Ap1m1 Ap3d1 Apoe Atp6ap2 Bace2 Bcl2l11 Bloc1s4 Bloc1s5 Bloc1s6 Dctn1 Dctn2 Edn3 Ednra Enpp1 Gabrb3 Gli3 Gna11 Gnaq Gpr143
Grk3 Hps4 Kif13a Lrmda Map2k1 Mef2c Mfsd12 Myo7a Olr59 Opn3 Pax3 Pikfyve Pmel Pomc Rab11a Rab11b Rab17 Rab1a Rab38 Shroom2 Slc45a2 Sod2 Sox10 Tbx2 Ugt1a1
Vhl Vps33b Zeb2 Zic2

Identifier: GO:0043473
Parent terms: is a biological_process
Child terms with annotated genes: cellular pigmentation (43); pigment metabolic process involved in pigmentation (3); pigment accumulation (12); developmental pigmentation (51)
